Organism: Mus musculus
Source: miEAA, miRTarBase mature

microRNAs (1):
- mmu-miR-802-5p

microRNA set: Slco1a1
